# transmembrane transporter activity

Organism: Xenopus tropicalis
Source: Gene Ontology annotations
Aspect: molecular function
Further genes annotated only to more specific terms: 845
Evidence codes: IBA biological aspect of ancestor; IEA electronic annotation; ISS sequence or structural similarity

Enables the transfer of a substance, usually a specific substance or a group of related substances, from one side of a membrane to the other.

Genes annotated directly (1):
- slc47a2 (solute carrier family 47 (multidrug and toxin extrusion), member 2): enables, ISS; IBA

Genes annotated directly: enables, IEA (155):
slco2a1, slc7a1, slc5a12, svop, slc7a7, sv2c, XB985134, slc51b, abcc6, slc15a1, slc5a2, LOC100495877, flvcr1, LOC100493583, slc7a5, slc17a9, cnnm4, slc2a4, slc16a1, slc5a11, slc12a9, abcc3, slc23a3, slc7a10, sv2b,
slc7a9, slc2a11, slc16a14, slc2a9l, slc2a3, mfsd1, slc5a7, slc41a2, slc5a8, slc2a7, LOC100498108, slc18a1.7, slc7a2.2, slc37a2, slc7a11, slc13a1, slc16a13, slc2a9, slc12a4, slc13a3, slco4c1, slc35f4, slc12a3l, abcc2, svopl,
slc2a13, slc45a1, mfsd14bl, slc7a3, slc12a5, slc2a12, LOC100491288, slc44a4, slc7a14, slco4a1, slc16a3, LOC100490216, slc22a5, abcc8, slc45a3, slc13a5, slc2a8, LOC108644870, slc23a2, slc7a6, slc5a10, slc71a1, LOC100485192, slc7a8, slc12a6,
slc2a11.3, slc2a5, slc45a4, slc7a4, slco5a1, cnnm2, slc41a1, LOC116409562, timm23, slc17a7, slc35f6, slc18a1.4, slc12a3, slc5a6, slc16a2, XB5829846, LOC116410345, slc49a3, slc18a1.3, slco1c1, abcc9, slc16a9, slc60a1, slc22a4, mfsd14b,
slc18a1.5, slc18a1, slc5a7-like.2, slc37a1, slc2a2, LOC100486632, slc35f2, slc17a5, slc7a15, slc60a2, mfsd8, slc35f1, slc29a3, slc15a4, slc15a2, slc13a4l, slc16a5, slc17a6, slc16a7, slc2a11.2, slc17a8, LOC101732034, slc18a1.8, slco1b3, gja1,
LOC100488353, slc2a11l2, slc67a2, slco1a2, sv2a, slc45a2, slc12a2, slc7a13, slc23a1, slc18a1.6, slc67a1, slc5a5, slc43a2, abcc1, slc16a6, slc7a2, slc12a1, slc41a3, slc13a2, slc18a2, slc37a3, slc2a10, LOC116408758, slc43a1, slc37a4,
slc75a1, slc2a1, slc18a3, flvcr2, slc49a4

Genes annotated directly: enables, IEA; IBA (43):
slc44a2, slc13a4, slc22a2, slc5a1, slc33a2, LOC101733595, LOC100487203, slc18b1, slc46a2, LOC116406445, slc46a3, LOC100490946, slc46a1, slc2a6, spns2, cnnm1, slc22a15.2, LOC116412046, slc44a3, LOC116408759, slc22a13, slc22a31, slc16a12, slc16a10, LOC105945923,
LOC116409783, slc5a9, LOC101732336, slc22a6, slc22a8, slc44a1, slc44a5, cnnm3, spns1, slc22a16, LOC100487198, slc22a20, LOC116411083, slc22a15, XB5954440, LOC116408760, slc15a5, slc22a23

Genes annotated directly: enables, IBA (33):
- slc51a (solute carrier family 51 member A)
- slc47a1 (solute carrier family 47 (multidrug and toxin extrusion), member 1)
- slc35a4 (solute carrier family 35 member A4)
- LOC100487792 (protein spinster homolog 1-like)
- slc22a8l (solute carrier family 22 (organic anion transporter), member 8-like, gene 1)
- LOC105945596 (protein spinster homolog 1)
- tmem184a (transmembrane protein 184A)
- tnfsf13b (TNF superfamily member 13b)
- slc51al (solute carrier family 51 subunit alpha like)
- LOC100489463 (multidrug and toxin extrusion protein 2-like)
- trpa1 (transient receptor potential cation channel, subfamily A, member 1)
- LOC100489305 (multidrug and toxin extrusion protein 2)
- sfxn4 (sideroflexin 4)
- slc25a48 (solute carrier family 25 member 48)
- slc25a45 (solute carrier family 25 member 45)
- slc25a30 (solute carrier family 25 member 30)
- tmem184b (transmembrane protein 184B)
- slc25a11 (solute carrier family 25 member 11)
- sfxn1 (sideroflexin 1)
- slc4a11 (solute carrier family 4 member 11)
- slc35a5 (solute carrier family 35 member A5)
- slc4a2 (solute carrier family 4 (anion exchanger), member 2)
- LOC100487354 (thymic stromal cotransporter homolog)
- LOC100495963 (multidrug and toxin extrusion protein 2-like)
- mmgt1 (membrane magnesium transporter 1)
- LOC116408216 (putative ribose/galactose/methyl galactoside import ATP-binding protein 1)
- letm2 (leucine zipper and EF-hand containing transmembrane protein 2)
- slc25a27 (solute carrier family 25 member 27)
- slc4a3 (solute carrier family 4 (anion exchanger), member 3)
- sfxn2 (sideroflexin 2)
- sfxn3 (sideroflexin 3)
- LOC116412041 (protein spinster homolog 1-like)
- slc25a47 (solute carrier family 25 member 47)

Identifier: GO:0022857
Parent terms: is a transporter activity
Child terms with annotated genes: neurotransmitter transmembrane transporter activity (4); water transmembrane transporter activity (19); monoatomic ion transmembrane transporter activity (665); molybdate ion transmembrane transporter activity (1); bicarbonate transmembrane transporter activity (26); carbohydrate transmembrane transporter activity (33); polyol transmembrane transporter activity (8); amino acid transmembrane transporter activity (105); polyamine transmembrane transporter activity (10); urea transmembrane transporter activity (6); nucleobase transmembrane transporter activity (1); choline transmembrane transporter activity (4); heme transmembrane transporter activity (4); efflux transmembrane transporter activity (3); organophosphate ester transmembrane transporter activity (32); quaternary ammonium group transmembrane transporter activity (8); alcohol transmembrane transporter activity (5); nucleobase-containing compound transmembrane transporter activity (35); oxidative phosphorylation uncoupler activity (3); toxin transmembrane transporter activity (1); passive transmembrane transporter activity (467); active transmembrane transporter activity (319); macromolecule transmembrane transporter activity (13); carbon dioxide transmembrane transporter activity (1); oligopeptide transmembrane transporter activity (18); xenobiotic transmembrane transporter activity (23); carboxylic acid transmembrane transporter activity (158); modified amino acid transmembrane transporter activity (11); vitamin transmembrane transporter activity (26); lipid transmembrane transporter activity (26); acetate ester transmembrane transporter activity (1); azole transmembrane transporter activity (10); carbohydrate derivative transmembrane transporter activity (33); sulfur compound transmembrane transporter activity (43); peptide transmembrane transporter activity (3)
